regulation of neuron differentiation
Canis lupus familiaris, Gene Ontology annotations

Any process that modulates the frequency, rate or extent of neuron differentiation.

Identifier: GO:0045664
Parent terms: is a regulation of cell differentiation
Regulates: regulates neuron differentiation
Child terms with annotated genes: regulation of neuron maturation (3); regulation of mechanoreceptor differentiation (2); negative regulation of neuron differentiation (19); positive regulation of neuron differentiation (24); regulation of photoreceptor cell differentiation (4); regulation of amacrine cell differentiation (2); regulation of dopaminergic neuron differentiation (3); regulation of forebrain neuron differentiation (2)
Aspect: biological process
Evidence codes: IBA biological aspect of ancestor; IEA electronic annotation

Genes annotated directly (2):
- ALK (ALK receptor tyrosine kinase): involved in, IBA; IEA
- NREP (neuronal regeneration related protein): involved in, IBA; IEA

Genes annotated directly: involved in, IEA (8):
- CASZ1 (castor zinc finger 1)
- FGF20 (fibroblast growth factor 20)
- METTL14 (methyltransferase 14, N6-adenosine-methyltransferase non-catalytic subunit)
- MOSMO (modulator of smoothened)
- NLGN1 (neuroligin 1)
- YWHAG (tyrosine 3-monooxygenase/tryptophan 5-monooxygenase activation protein gamma)
- ZFHX2 (zinc finger homeobox 2)
- ZFHX3 (zinc finger homeobox 3)

Further genes annotated to more specific terms (49):
- ADRA2B (adrenoceptor alpha 2B)
- ARHGAP35 (Rho GTPase activating protein 35)
- ARHGEF2 (Rho/Rac guanine nucleotide exchange factor 2)
- ASCL1 (achaete-scute family bHLH transcription factor 1)
- ATOH1 (atonal bHLH transcription factor 1)
- B2M (beta-2-microglobulin)
- BEND6 (BEN domain containing 6)
- BMP7 (bone morphogenetic protein 7)
- BRINP1 (BMP/retinoic acid inducible neural specific 1)
- BRINP2 (BMP/retinoic acid inducible neural specific 2)
- BRINP3 (BMP/retinoic acid inducible neural specific 3)
- CALR (calreticulin)
- CDK5RAP2 (CDK5 regulatory subunit associated protein 2)
- CNTN4 (contactin 4)
- DIXDC1 (DIX domain containing 1)
- DLX1 (distal-less homeobox 1)
- DTX1 (deltex E3 ubiquitin ligase 1)
- ECT2 (epithelial cell transforming 2)
- EDNRB (endothelin receptor type B)
- GDPD5 (glycerophosphodiester phosphodiesterase domain containing 5)
- HES5 (hes family bHLH transcription factor 5)
- HEYL (hes related family bHLH transcription factor with YRPW motif like)
- KCTD11 (potassium channel tetramerization domain containing 11)
- LOC100682666 (RE1-silencing transcription factor-like)
- LRRK2 (leucine rich repeat kinase 2)
- MAP3K13 (mitogen-activated protein kinase kinase kinase 13)
- MED1 (mediator complex subunit 1)
- MMD (monocyte to macrophage differentiation associated)
- NCOA1 (nuclear receptor coactivator 1)
- NEUROD2 (neuronal differentiation 2)
- NEUROG1 (neurogenin 1)
- POU4F2 (POU class 4 homeobox 2)
- PROX1 (prospero homeobox 1)
- PTBP1 (polypyrimidine tract binding protein 1)
- REST (RE1 silencing transcription factor)
- SFRP1 (secreted frizzled related protein 1)
- SFRP2 (secreted frizzled related protein 2)
- SIN3A (SIN3 transcription regulator family member A)
- SIX3 (SIX homeobox 3)
- SOX11 (SRY-box transcription factor 11)
- SOX9 (SRY-box transcription factor 9)
- TCF4 (transcription factor 4)
- TRIM32 (tripartite motif containing 32)
- TUG1 (taurine up-regulated 1)
- TUNAR
- VWC2 (von Willebrand factor C domain containing 2)
- WNT3A (Wnt family member 3A)
- ZC4H2 (zinc finger C4H2-type containing)
- ZEB1 (zinc finger E-box binding homeobox 1)
